excitatory synapse pruning (GO:1905805)
Homo sapiens, miEAA, GO Annotations indirect mature

microRNAs (1):
- hsa-miR-34a-5p
